Cerebral Hypoxia-Ischemia
Homo sapiens, DisGeNET, curated associations

UMLS: C0178540
Class: Disease or Syndrome

Associated genes (5):
- HIF1A (hypoxia inducible factor 1 subunit alpha): score 0.30; CTD; 1 papers
- IRAK1 (interleukin 1 receptor associated kinase 1): score 0.30; CTD; 1 papers
- NOS2 (nitric oxide synthase 2): score 0.30; CTD; 1 papers
- VEGFA (vascular endothelial growth factor A): score 0.30; CTD; 1 papers
- IRAK4 (interleukin 1 receptor associated kinase 4): score 0.30; CTD; 1 papers
